# NORTRIPTYLINE

Organism: Homo sapiens
Source: Enrichr library DGIdb Drug Targets 2024
Set type: protein targets of a drug or compound
Resource: https://dgidb.org/

Genes (27):
ADGRL3 ADRA2A ATXN2 BDNF CACNG2 CES1 COMT CRHR1 CYP2D6 DDIT4 DRD1 DRD3 EPHX1 FCHSD1 GNB3 GRIK2 GRIK4 HTR1A NEFM PPM1A RGS4 RPTOR SLC39A14 SLC6A2 SLC6A4
TP53 UST
